syndactyly type 4
Rattus norvegicus, Alliance of Genome Resources disease annotations

A syndactyly characterized by complete bilateral syndactyly involving all digits 1 to 5 that has material basis in heterozygous mutation of a SHH regulatory element in intron 5 of the LMBR1 gene on chromosome 7q36.3.

Identifier: DOID:0111818
Synonyms: Haas type polysyndactyly; Haas type syndactyly; SD4; SDTY4; syndactyly type IV
Parent terms: is a autosomal dominant disease; is a syndactyly; is a polydactyly
Evidence codes: IEA electronic annotation

Associated genes (2):
- Lmbr1 (limb development membrane protein 1): implicated via orthology, IEA based on LMBR1 (Hsa)
- Shh (sonic hedgehog signaling molecule): implicated via orthology, IEA based on SHH (Hsa)
